Disease: Leber congenital amaurosis
Species: Rattus norvegicus
Database: Rat Genome Database disease ontology annotations
Description: A retinal disease that is characterized by nystagmus, sluggish or no pupillary responses, and severe vision loss or blindness.
Identifier: DOID:14791
Synonyms: congenital amaurosis of retinal origin; congenital retinal blindness; dysgenesis neuroepithelialis retinae; hereditary epithelial dysplasia of retina; hereditary retinal aplasia; heredoretinopathia congenitalis
Parent terms: is a physical disorder; is a retinal disease; is a Hereditary Eye Diseases
Child terms with annotated genes: Senior-Loken syndrome (11); Leber congenital amaurosis 19 (1); Leber congenital amaurosis 9 (1); Leber congenital amaurosis 2 (3); Leber congenital amaurosis 1 (9); Leber congenital amaurosis 8 (1); Leber congenital amaurosis 12 (1); Leber congenital amaurosis 16 (1); Leber congenital amaurosis 14 (2); Leber congenital amaurosis 15 (1); Leber congenital amaurosis 5 (2); Leber congenital amaurosis 11 (1); Leber congenital amaurosis 17 (1); Leber congenital amaurosis 10 (2); Leber congenital amaurosis 6 (2); Leber congenital amaurosis 13 (2); Leber congenital amaurosis 3 (1); Leber congenital amaurosis 4 (1); Leber congenital amaurosis 7 (1); retinitis pigmentosa 7 (3); Leber congenital amaurosis with early-onset deafness (1); spondyloepiphyseal dysplasia, sensorineural hearing loss, intellectual developmental disorder, and Leber congenital amaurosis (1); Amaurosis Hypertrichosis (1)
Evidence codes: ISO sequence orthology; ISS sequence or structural similarity

Genes annotated directly (64):
- Npr2 (natriuretic peptide receptor 2): ISO from ClinVar PMID:22691581
- Rpgr (retinitis pigmentosa GTPase regulator): ISO from ClinVar PMID:25741868 | treatment, ISO PMID:20384479
- Prom1 (prominin 1): ISO from ClinVar PMID:16199547
- Cct2 (chaperonin containing TCP1 subunit 2): ISO from ClinVar; ISS from MouseDO
- mt-Nd6 (NADH dehydrogenase 6, mitochondrial): ISO from ClinVar PMID:25741868
- Hbb-b1 (hemoglobin, beta adult major chain): ISO from ClinVar PMID:12000828
- Loxhd1 (lipoxygenase homology PLAT domains 1): ISO from ClinVar PMID:16199547
- Ift140 (intraflagellar transport 140): ISO from ClinVar PMID:25741868
- Pde6a (phosphodiesterase 6A): ISO from ClinVar
- Myh7 (myosin heavy chain 7): ISO from ClinVar PMID:10862102
- Ift38 (intraflagellar transport 38): ISO from ClinVar PMID:26820066
- Gphn (gephyrin): ISO from ClinVar PMID:15258582
- Cep290 (centrosomal protein 290): ISO from ClinVar PMID:16199547; ISO PMID:24671090
- Gucy2e (guanylate cyclase 2E): ISO from ClinVar PMID:10676808; ISO from ClinVar PMID:10766140
- Ugt1a3 (UDP glycosyltransferase 1 family, polypeptide A3): ISO from ClinVar PMID:10975608
- Crx (cone-rod homeobox): ISO from ClinVar PMID:25741868; ISO from CTD PMID:9537410
- Rd3 (RD3 regulator of GUCY2D): ISO PMID:22531706
- Rpgrip1l (Rpgrip1-like): ISO from ClinVar PMID:25741868
- Lca5 (lebercilin LCA5): ISO from ClinVar PMID:12642313; ISO from ClinVar PMID:17546029
- Ahi1 (Abelson helper integration site 1): ISO from ClinVar PMID:15322546
- Pals1 (protein associated with LIN7 1, MAGUK p55 family member): ISS from MouseDO
- Ugt1a9 (UDP glucuronosyltransferase family 1 member A9): ISO from ClinVar PMID:10975608
- Rims1 (regulating synaptic membrane exocytosis 1): ISO from ClinVar PMID:25741868
- Nmnat1 (nicotinamide nucleotide adenylyltransferase 1): ISO from ClinVar PMID:20301475; ISO from CTD PMID:22842227
- Abca4 (ATP binding cassette subfamily A member 4): ISO from ClinVar PMID:10090887
- Otx2 (orthodenticle homeobox 2): ISO from ClinVar PMID:25741868
- Myo7a (myosin VIIA): ISO PMID:21901789
- mt-Atp6 (ATP synthase 6, mitochondrial): ISO from ClinVar PMID:10590437; ISO from ClinVar PMID:11198506; ISO from ClinVar PMID:16217706
- Rdh12 (retinol dehydrogenase 12): ISO from ClinVar PMID:15258582
- Rpe65 (retinoid isomerohydrolase RPE65): ISO from ClinVar PMID:10090910; ISO from CTD PMID:19339306
- Lrp5 (LDL receptor related protein 5): ISO from ClinVar PMID:28492532
- mt-Nd5 (NADH dehydrogenase 5, mitochondrial): ISO from ClinVar PMID:18977334
- Lrat (lecithin retinol acyltransferase): ISO from CTD PMID:19339306; ISO from ClinVar PMID:24033266
- Prph2 (peripherin 2): ISO PMID:23847139
- Grm6 (glutamate metabotropic receptor 6): ISO from ClinVar PMID:30718709
- Hras (HRas proto-oncogene, GTPase): ISO from ClinVar PMID:16170316
- Rpgrip1 (RPGR interacting protein 1): ISO from CTD PMID:11283794; ISO from ClinVar PMID:11283794; ISO from ClinVar PMID:11528500
- Rp2 (RP2 activator of ARL3 GTPase): ISO from ClinVar PMID:17576681
- Nphp4 (nephrocystin 4): ISO from ClinVar
- Eng (endoglin): ISO from ClinVar PMID:25741868
- Aipl1 (AIP like 1 HSP90 co-chaperone): ISO from ClinVar PMID:10615133; ISO PMID:10615133; ISO PMID:24736053 | treatment, ISO PMID:19710705
- Col6a2 (collagen type VI alpha 2 chain): ISO from ClinVar PMID:19884007
- Spata7 (spermatogenesis associated 7): ISO from ClinVar PMID:16199547; ISO from CTD PMID:19268277; ISO from ClinVar PMID:19268277
- Prpf31 (pre-mRNA processing factor 31): ISO from ClinVar PMID:30718709
- Adamts18 (ADAM metallopeptidase with thrombospondin type 1 motif, 18): ISO from ClinVar PMID:25741868
- Crb2 (crumbs cell polarity complex component 2): ISO PMID:24339791
- Crb1 (crumbs cell polarity complex component 1): ISO from ClinVar PMID:10508521; ISO from CTD PMID:11389483; ISO PMID:20956273; 2 more
- Rgs9 (regulator of G-protein signaling 9): ISO from ClinVar PMID:14702087
- Nr2e3 (nuclear receptor subfamily 2, group E, member 3): ISO from ClinVar PMID:10655056
- Alms1 (ALMS1, centrosome and basal body associated protein): ISO from ClinVar PMID:25741868
- Slc38a8 (solute carrier family 38, member 8): ISO from ClinVar PMID:17576681
- Iqcb1 (IQ motif containing B1): ISO from ClinVar PMID:15723066; ISO PMID:21220633; ISO PMID:21901789; 1 more
- Nbas (NBAS subunit of NRZ tethering complex): ISO from ClinVar PMID:25741868
- Inpp5e (inositol polyphosphate-5-phosphatase E): ISO from ClinVar PMID:23034536
- Usp45 (ubiquitin specific peptidase 45): ISO from ClinVar PMID:25741868
- Guca1b (guanylate cyclase activator 1B): ISO from ClinVar PMID:25445212
- Hcfc1 (host cell factor C1): ISO from ClinVar PMID:25741868
- Nphp1 (nephrocystin 1): ISO from ClinVar PMID:10839884
- Ush2a (usherin): ISO from ClinVar PMID:10729113
- mt-Nd1 (NADH dehydrogenase 1, mitochondrial): ISO from ClinVar PMID:10590437; ISO from ClinVar PMID:15466014
- Spag8 (sperm associated antigen 8): ISO from ClinVar PMID:22691581
- Cfap410 (cilia and flagella associated protein 410): ISO from ClinVar
- Impdh1 (inosine monophosphate dehydrogenase 1): ISO from CTD PMID:16384941; ISO from ClinVar PMID:30718709
- Tulp1 (TUB like protein 1): ISO from ClinVar PMID:10549638

Further genes annotated to more specific terms (17):
- Mks1 (MKS transition zone complex subunit 1)
- Ttc21b (tetratricopeptide repeat domain 21B)
- Lman1 (lectin, mannose-binding, 1)
- Tubb4b (tubulin, beta 4B class IVb)
- Sdccag8 (SHH signaling and ciliogenesis regulator SDCCAG8)
- Pou1f1 (POU class 1 homeobox 1)
- Wt1 (WT1 transcription factor)
- Gdf6 (growth differentiation factor 6)
- Kcnj13 (potassium inwardly-rectifying channel, subfamily J, member 13)
- Ift54 (intraflagellar transport 54)
- Cnnm4 (cyclin and CBS domain divalent metal cation transport mediator 4)
- Tmem218 (transmembrane protein 218)
- Zfyve26 (zinc finger FYVE-type containing 26)
- Wdr19 (WD repeat domain 19)
- Cep164 (centrosomal protein 164)
- Ddhd2 (DDHD domain containing 2)
- Rom1 (retinal outer segment membrane protein 1)
